Phenotype: abnormal somatic nervous system physiology
Species: Mus musculus
Database: Mouse Genome Informatics, Mammalian Phenotype annotations of single-gene genotypes
Description: any functional anomaly of the part of the peripheral nervous system that is responsible for conveying voluntary motor and external sensory information, including all nerves controlling the skeletal muscular system and external sensory receptors (including balance, smell, sight, taste, touch and hearing sensory inputs)
Identifier: MP:0005423
Parent terms: is a abnormal nervous system physiology
Child terms with annotated genes: avnosmia (1); abnormal sensory neuron physiology (71); abnormal vomeronasal organ physiology (6)

Genes whose perturbation gives this phenotype (12):
- Atp1a2 (ATPase, Na+/K+ transporting, alpha 2 polypeptide): Atp1a2<tm2Kwk>/Atp1a2<tm2Kwk> PMID:15564586
- Bsn (bassoon): Bsn<tm1Gund>/Bsn<tm1Gund> PMID:15829963
- Cntn2 (contactin 2): Cntn2<tm1Furl>/Cntn2<tm1Furl> PMID:18550718; Cntn2<tm2Furl>/Cntn2<tm2Furl> PMID:18550718
- Dbx1 (developing brain homeobox 1): Dbx1<tm1Tmj>/Dbx1<tm1Tmj> PMID:15134635
- Dscam (DS cell adhesion molecule): Dscam<tm1.1Kzy>/Dscam<tm1.1Kzy> PMID:19261893; Dscam<tm1.1Kzy>/Dscam<+> PMID:19261893
- Egr3 (early growth response 3): Egr3<tm1Jmi>/Egr3<tm1Jmi> PMID:11978828
- L1cam (L1 cell adhesion molecule): L1cam<tm1Sor>/Y PMID:18550718
- Pbx3 (pre B cell leukemia homeobox 3): Pbx3<tm1Mlc>/Pbx3<tm1Mlc> PMID:15466398
- Slc12a5 (solute carrier family 12, member 5): Slc12a5<tm1Tjj>/Slc12a5<tm1Tjj> PMID:11395011
- Tas1r1 (taste receptor, type 1, member 1): Tas1r1<tm1Csz>/Tas1r1<tm1Csz> PMID:14636554
- Tas1r2 (taste receptor, type 1, member 2): Tas1r2<tm1Csz>/Tas1r2<tm1Csz> PMID:14636554
- Tas1r3 (taste receptor, type 1, member 3): Tas1r3<tm1Rfm>/Tas1r3<tm1Rfm> PMID:12869700; Tas1r3<tm1Csz>/Tas1r3<tm1Csz> PMID:14636554

Further genes annotated to more specific terms (71):
Thrb, Slc17a8, Slc26a5, Clrn2, Psap, Ffar1, Trpm3, Cacna1d, Adgrv1, Nrp2, Cdh23, Vmn2r116, Otos, Baiap2l2, Cdkn2d, Kcnq4, Kcnt1, Efhd1, Hpn, Plcb2, Maged1, Pax8, Slc24a4, Ptprq, Ush1c,
Gjb6, Myo1c, Myo15a, Cabp2, Atp2b2, Pou1f1, Epas1, Espn, Tmem87a, Triobp, Otof, Trpa1, Cib2, Vmn2r26, Pls1, Tmc2, Chd7, Chrna9, hb, Kcnma1, Higd1c, Ntrk1, Pcdh15, Tmem63b, Trpc2,
Alg10, Nptn, Cnga2, Ffar3, Scarb2, Whrn, Pdzd7, Chrna10, Sdhd, Clrn1, Fscn2, Or2b4, Tmc1, Tecta, Strc, Fpr3, Ush1g, Ffar4, Myo7a, Trpv1, Pirt
